GOMF_MEDIUM_CHAIN_FATTY_ACYL_COA_DEHYDROGENASE_ACTIVITY
Homo sapiens, MSigDB 2026.2.Hs, GO molecular function

medium-chain fatty acyl-CoA dehydrogenase activity

Exact source: GO:0070991

Members (8):
- ACADS (acyl-CoA dehydrogenase short chain)
- IVD (isovaleryl-CoA dehydrogenase)
- ACADM (acyl-CoA dehydrogenase medium chain)
- ACAD9 (acyl-CoA dehydrogenase family member 9)
- ACADL (acyl-CoA dehydrogenase long chain)
- ACADVL (acyl-CoA dehydrogenase very long chain)
- ACAD11 (acyl-CoA dehydrogenase family member 11)
- ACADSB (acyl-CoA dehydrogenase short/branched chain)
